Organism: Mus musculus
Source: Enrichr library Azimuth 2023
Set type: marker genes of a cell type
Resource: https://azimuth.hubmapconsortium.org/

Genes (9):
Tnr, Calb1, Pvalb, Rbp4, Cntnap5c, Vcan, Ptprz1, Grm7, Tac1

Gene set: Mouse Motor Cortex-cluster-Pvalb+ Calb1+ GABAergic Neuron 2
